Organism: Homo sapiens
Source: Enrichr library Rummagene signatures
Set type: gene sets mined from supplementary tables of open-access papers
Resource: https://rummagene.com/

Labelled up (254):
ADD3, AEN, AGO1, AK3, ANGPT2, AP3S1, AREG, ARL4A, ASAP1, ATF3, ATF5, ATOH8, AVPI1, BAK1, BAX, BCL7B, BET1, BMAL2, BMP2, BRMS1, BTG2, BTNL9, CABP1, CAMKK2, CANX,
CCDC160, CCND1, CCSER2, CDH1, CDKL5, CDKN1A, CEACAM1, CEACAM5, CEACAM6, CEACAM7, CEMIP, CHPF2, CIART, CILP2, CLIC5, CNDP2, COL17A1, CPLX1, CRPPA, CTDSPL, CYBRD1, DOK3, DPEP1, DUSP2, DUSP3,
DUSP4, DYRK1A, EBAG9, EDA, EEIG1, EGFR, EGR3, EPAS1, EPB41L1, ETV6, FAM177A1, FAS, FGFRL1, FKTN, FN1, FSTL3, FYTTD1, GALNT3, GALNT5, GAS6, GCNT3, GDF15, GDPGP1, GEN1, GJA1,
GNAL, GPD1, GPR87, GPRASP1, GPX1, GRB2, GRHL3, GUCD1, HAUS2, HDAC3, HIC1, HIPK1, HRNR, ID1, IER2, IFI44, INPP5D, ITGB8, JMJD4, KAT6A, KBTBD8, KIF21B, KIRREL1, KLHL26, KLK10,
KRT12, KRT14, KRT16, KRT5, KRT6A, KRT6B, KRT6C, KRT7, KRT80, KRT81, LAMA3, LPP, MAGEA1, MAGEA10, MAGEA11, MAGEA12, MAGEA2, MAGEA2B, MAGEA3, MAGEA4, MAGEA6, MAGEA8, MAGEA9, MAGEA9B, MANEAL,
MAPK8IP2, MCMDC2, MFAP4, MKRN2, MPZL1, MSX2, MXI1, NECAP2, NFE2L1, NFIA, NFKBIA, NFKBIZ, NKX1-2, NR4A1, NR4A3, NTN4, OASL, OLFM1, OVOL1, OXSM, PDE4D, PDP2, PEA15, PEX2, PFDN1,
PGRMC2, PIERCE1, PLCH2, PNKD, PPM1A, PPM1D, PRDM1, PRDM15, PRDM2, PROM2, PSG1, PSG3, PSG4, PSG6, PSG7, PSG8, PSG9, PSTPIP2, QKI, R3HDM4, RAB11A, RAB11FIP2, RAB38, RAET1E, RAET1G,
RAET1L, RAP1GAP2, RASSF4, RBM38, RBSN, REPS2, RHOQ, RIC8B, RIN3, RNF25, RNMT, RPRD1B, RUNX2, SBSN, SCML2, SERPINB5, SERTAD3, SESN1, SESN2, SHOC2, SLC35A3, SLC38A12, SLC66A3, SLC7A6, SOCS6,
SOCS7, SORBS1, SOX8, SPATA18, SPATA6L, SPRED3, SULF2, SUSD3, SYNM, SYT13, SYTL2, SZRD1, TACSTD2, TAF5L, TBCEL, TDG, TENT4B, TEX2, TGFBI, TIMP3, TMEM11, TMEM200A, TMEM250, TMEM38B, TMEM64,
TMPRSS7, TNFAIP3, TPPP3, TPST2, TRIM29, TRIM35, TRIM52, TSSC4, TUBB6, UBE3D, UBFD1, UBN1, UROS, UTP15, VAPB, VOPP1, WDR20, WFS1, WNT3A, YTHDF3, YWHAB, ZFAND3, ZNF124, ZNF136, ZNF239,
ZNF566, ZNF618, ZNF670, ZNF791

Gene set: PMC7791116-41419 2020 3318 MOESM12 ESM.xlsx-shDANCR 2-Up-regulated
Study: PMC7791116
